GO term: ribosomal small subunit biogenesis
Species: Nakaseomyces glabratus CBS 138
Database: Gene Ontology annotations
Description: A cellular process that results in the biosynthesis of constituent macromolecules, assembly, and arrangement of constituent parts of a small ribosomal subunit; includes transport to the sites of protein synthesis.
Identifier: GO:0042274
Synonyms: ribosomal small subunit biogenesis and assembly
Parent terms: is a ribonucleoprotein complex biogenesis; part of ribosome biogenesis
Child terms with annotated genes: ribosomal small subunit assembly (2); maturation of SSU-rRNA (7)
Aspect: biological process
Evidence codes: IEA electronic annotation

Genes annotated directly: acts upstream of or within, IEA (5):
- CAGL0K08382g
- CAGL0G01991g
- CAGL0J00891g
- CAGL0M02849g
- CAGL0I02376g

Further genes annotated to more specific terms (7):
CAGL0M11836g, CAGL0L04510g, CAGL0K02387g, CAGL0D03740g, CAGL0K06061g, CAGL0K09614g, CAGL0K05049g
